Set: cell fate commitment
Species: Danio rerio
Database: FishEnrichr library Phenotype GeneRIF Predicted zscore
Set type: genes predicted for the term from their co-expression with genes already linked to it

Genes (97):
akap12b, alcamb, amotl2a, apela, aplnrb, aqp8a.1, arf1, asb11, bmp10, bmp2b, bmp7a, bms1, cart4, ccnd1, cdh5, cdx4, cers2b, chrd, cmlc1, crabp2b, ctcf, ddx39ab, dkc1, dusp6, dvl2,
efnb2b, elavl1a, etv4, etv5b, eve1, fbl, fgf3, foxa2, foxa3, foxi1, ftr82, fzd7a, fzd7b, gar1, gata4, gata5, gata6, gbx1, gpc4, gsc, gspt1l, has2, hdac1, her1, her7,
hes6, hspb1, hspb7, id1, ism1, itga5, kcnh6a, krt8, lft1, lft2, lrrc39, metap2b, mttp, mych, mylk3, nkx2-5, noto, nppa, nppb, nucleolin, popdc2, pou5f3, rac1a, rbmx, rnf207b,
rock2a, ror2, sae1, sall4, slc43a1a, smo, snai1a, snu13b, sox32, ssrp1a, stm, tbx20, tbxta, tdgf1, tnnt2a, trpv4, vangl2, vox, vrtn, wnt11, wnt5b, ybx1
